Organism: Homo sapiens
Source: miEAA, miRTarBase mature

microRNAs (1):
- hsa-miR-335-5p

microRNA set: GOT1L1
